GO term: negative regulation of epinephrine secretion
Species: Canis lupus familiaris
Database: Gene Ontology annotations
Description: Any process that stops, prevents, or reduces the frequency, rate or extent of the regulated release of epinephrine.
Identifier: GO:0032811
Synonyms: down regulation of epinephrine secretion; down-regulation of epinephrine secretion; downregulation of epinephrine secretion; negative regulation of adrenaline secretion
Parent terms: is a regulation of epinephrine secretion; is a negative regulation of catecholamine secretion
Regulates: negatively regulates epinephrine secretion
Aspect: biological process
Evidence codes: IEA electronic annotation

Genes annotated directly (1):
- CRH (corticotropin releasing hormone): involved in, IEA
